Organism: Homo sapiens
Source: miEAA, miRPathDB GO Biological process mature

microRNAs (11):
hsa-miR-135a-5p, hsa-miR-144-3p, hsa-miR-145-5p, hsa-miR-154-5p, hsa-miR-18a-5p, hsa-miR-199a-5p, hsa-miR-200a-3p, hsa-miR-205-5p, hsa-miR-21-5p, hsa-miR-27a-3p, hsa-miR-29b-3p

microRNA set: uterus development
